MP:0001045 abnormal enteric ganglia morphology
Mus musculus, Enrichr library MGI Mammalian Phenotype 2017

Set type: genes associated with a phenotype

Genes (9):
- Tlx2 (T cell leukemia, homeobox 2)
- Gfra1 (glial cell line derived neurotrophic factor family receptor alpha 1)
- Edn3 (endothelin 3)
- Kif26a (kinesin family member 26A)
- Phox2b (paired-like homeobox 2b)
- Gdnf (glial cell line derived neurotrophic factor)
- Ret (ret proto-oncogene)
- Spry2 (sprouty RTK signaling antagonist 2)
- Psap (prosaposin)
